Organism: Drosophila melanogaster
Source: Gene Ontology annotations
Aspect: biological process
Evidence codes: IDA direct assay; IGI genetic interaction; IMP mutant phenotype

Genes annotated directly (19):
- 14-3-3epsilon (14-3-3epsilon): involved in, IMP PMID:12431373
- 14-3-3zeta (14-3-3zeta): involved in, IGI with 14-3-3epsilon PMID:12431373
- BicD (Bicaudal D): involved in, IMP PMID:11254350
- btz (barentsz): involved in, IMP PMID:17275299
- capt (capulet): involved in, IMP PMID:10985383
- Chc (Clathrin heavy chain): involved in, IMP PMID:24718986
- cnc (cap-n-collar): involved in, IMP PMID:11518508
- Elp6 (Elongator complex protein 6): involved in, IDA PMID:20473032
- heph (hephaestus): involved in, IMP PMID:19131435
- Khc (Kinesin heavy chain): involved in, IMP PMID:17275299
- mago (mago nashi): involved in, IMP PMID:9210377
- osk (oskar): involved in, IMP PMID:17275299
- Pka-C1 (Protein kinase, cAMP-dependent, catalytic subunit 1): involved in, IMP PMID:7528157
- Pka-R1 (Protein kinase, cAMP-dependent, regulatory subunit type 1): involved in, IMP PMID:10985383
- Rab11 (Rab11): involved in, IMP PMID:11807042
- Rab6 (Rab6): involved in, IMP PMID:17329360
- Rbsn-5 (Rabenosyn-5): involved in, IMP PMID:18272590
- sktl (skittles): involved in, IMP PMID:18948416
- spn-F (spn-F): involved in, IMP PMID:24019068

Shown not to apply (1):
- btz : involved in, IMP PMID:11481346

GO term: oocyte microtubule cytoskeleton polarization
Establishment and maintenance of a specific axis of polarity of the oocyte microtubule network. The axis is set so that the minus and plus ends of the microtubules of the mid stage oocyte are positioned along the anterior cortex and at the posterior pole, respectively. An example of this is found in Drosophila melanogaster.
Identifier: GO:0008103
Parent terms: is a microtubule-based process; part of oocyte axis specification; part of oocyte microtubule cytoskeleton organization
